Organism: Arabidopsis thaliana
Source: Plant Cistrome DAP-seq (O'Malley et al. 2016)
Assay: DAP-seq on PCR-amplified, unmethylated leaf genomic DNA
Peaks: 778
Target rule: peak summit from 1,000 bp upstream to 200 bp downstream of the gene start

Genes with a peak near their start (313):
2A6, ABCB17, ABCG28, ACLA-1, AGP6, AHP5, ALPHA-VPE, APL1, AT1G02360, AT1G02610, AT1G02620, AT1G04500, AT1G05450, AT1G05575, AT1G05700, AT1G06135, AT1G07473, AT1G07476, AT1G12760, AT1G13000, AT1G13010, AT1G15530, AT1G15540, AT1G17010, AT1G17640,
AT1G17850, AT1G17860, AT1G19380, AT1G20380, AT1G20515, AT1G23710, AT1G23830, AT1G23840, AT1G26100, AT1G26690, AT1G27180, AT1G28250, AT1G30720, AT1G30780, AT1G33610, AT1G43680, AT1G47400, AT1G48640, AT1G49032, AT1G49800, AT1G51790, AT1G51805, AT1G51850, AT1G51860, AT1G52200,
AT1G53163, AT1G53350, AT1G55830, AT1G56460, AT1G59570, AT1G60783, AT1G60830, AT1G61400, AT1G63740, AT1G64830, AT1G64840, AT1G65486, AT1G65500, AT1G66910, AT1G67635, AT1G67930, AT1G70420, AT1G72060, AT1G72290, AT1G73740, AT1G74360, AT1G74750, AT1G74770, AT1G74780, AT1G75163,
AT1G76070, AT1G76780, AT1G77290, AT1G77765, AT1G78190, AT2G01010, AT2G01020, AT2G01021, AT2G01023, AT2G01560, AT2G04740, AT2G07180, AT2G08986, AT2G14878, AT2G16586, AT2G27320, AT2G29790, AT2G32090, AT2G33780, AT2G36440, AT2G39530, AT2G39980, AT2G40113, AT2G41640, AT2G42060,
AT2G43620, AT2G43630, AT2G44220, AT2G45620, AT2G47680, AT2G47690, AT3G01513, AT3G01820, AT3G01830, AT3G02840, AT3G03845, AT3G04721, AT3G13500, AT3G15357, AT3G15518, AT3G16565, AT3G18450, AT3G21650, AT3G21960, AT3G22060, AT3G22250, AT3G26910, AT3G27150, AT3G29785, AT3G45180,
AT3G45638, AT3G46990, AT3G47830, AT3G48420, AT3G50845, AT3G50860, AT3G51450, AT3G57700, AT3G59695, AT3G62840, AT4G00005, AT4G00200, AT4G03460, AT4G08850, AT4G09420, AT4G11521, AT4G14815, AT4G16141, AT4G16195, AT4G20100, AT4G20770, AT4G22030, AT4G22640, AT4G24290, AT4G27657,
AT4G28162, AT4G28170, AT4G28703, AT4G31930, AT4G34180, AT4G38820, AT5G06480, AT5G06990, AT5G10340, AT5G11250, AT5G11970, AT5G18210, AT5G19230, AT5G24040, AT5G25050, AT5G25440, AT5G25450, AT5G25930, AT5G32450, AT5G36925, AT5G36930, AT5G39020, AT5G39770, AT5G41100, AT5G41170,
AT5G41920, AT5G42325, AT5G42330, AT5G42420, AT5G44090, AT5G44470, AT5G44920, AT5G46950, AT5G48605, AT5G48657, AT5G51590, AT5G51800, AT5G52800, AT5G55131, AT5G57230, AT5G59410, AT5G59680, AT5G59990, AT5G60530, AT5G60750, AT5G63168, AT5G64120, AT5G64540, AT5G64541, ATMND1,
AUG1, BAK1, CAD1, Cand6, CCX4, CERK1, CK1, CNGC8, CNX5, CRK10, CRK11, CRK26, CRK5, CRK6, CYP705A20, CYP76C7, CYP81D7, CYP82C4, DIN2, DLAH, DREB2C, ELF5A-3, emb2746, EMB2766, ERO1,
ESP, EXO70C2, EXO70F1, FBW2, FKF1, GCS1, GH9B16, GH9B17, GL2, GLP5, GPCR, GSA1, HAE, HB26, HEMA2, HLECRK, IDD1, INT4, IWS1, LCV3, LEA14, LOG5, LSF1, LYK4, LYK5,
LYM2, MAP1B, MED10A, MIR780, MIR870, MKK2, MKS1, MMD1, MPK2, MPK3, MTM2, MVD1, MYB41, NAK, NDL2, NRPB12, NSL1, NTMC2T4, ORP3C, OVA5, PAT1, PDE337, PES2, PHT4;3, PIRL1,
POLA2, PP2C5, PPI2, PR4, PRA1.G2, PSAD-2, PSK6, PUB12, PYRB, RABA1e, RBL6, RD28, RGXT2, RLP13, RLP5, RTL1, SAG24, SDH1-2, SLY2, SNOR37-2, SOBIR1, TAF4B, TBL30, TCP20, THO7,
TOM22-I, TT2, UBC33, UBP11, UCC2, UGT76C2, UPS1, VIP5, VTC5, WAKL2, WRKY30, WRKY33, XTH12

Regulon: WRKY26 binding targets
Family: WRKY
Product: WRKY DNA-binding protein 26
GEO sample: GSM1925698
